Disease: Paget disease of bone 6
Species: Homo sapiens
Database: Alliance of Genome Resources disease annotations
Description: A Paget's disease of bone that is characterized by adult onset of bone pain associated with polyostotic bone lesions primarily affecting the axial skeleton and that has material basis in heterozygous mutation in the ZNF687 gene on chromosome 1q21.
Identifier: DOID:0081369
Synonyms: Paget's disease of bone 6; PDB6; ZNF687-related condition
Parent terms: is a autosomal dominant disease; is a Paget disease of bone
Evidence codes: IAGP association of genotype and phenotype

Associated genes (1):
- ZNF687 (zinc finger protein 687): implicated, IAGP
